STK26 (serine/threonine kinase 26)
Homo sapiens, KEA3, Cheng.PPI library

Content: binding partners compiled by Cheng and colleagues

Interacting proteins (5):
CTTNBP2NL, GOLGA2, MBP, MYZAP, RAF1
